Organism: Homo sapiens
Source: Harmonizome dataset HPO Gene-Disease Associations
Set type: phenotype
Association: gene-phenotype associations by mapping disease genes to disease phenotypes
Measurement: association by data aggregation

Genes (26):
ABCA12 AGXT ALOX12B C4A CTLA4 CYP4F22 HLA-B HLA-DPB1 IL10 IL12B IL12RB2 IL23R KIF11 KRT1 LIPN MEFV MLX NIPAL4 NOD2 PROC PROS1 PRTN3 PTPN22 STAT4 TGM1
TLR4

Gene set: gangrene
A serious and potentially life-threatening condition that arises when a considerable mass of body tissue dies (necrosis). (Human Phenotype Ontology, HP_0100758)
Link: http://compbio.charite.de/hpoweb/showterm?id=HP:0100758
